optic nerve disease
Caenorhabditis elegans, Alliance of Genome Resources disease annotations

A cranial nerve disease that is located in the optic nerve.

Identifier: DOID:1891
Synonyms: cranial nerve II diseases; cranial nerve II disorder; disorder of the second nerve; Neural Optical Lesion; neural-optical lesions; Optic Disk Disorder
Parent terms: is a eye disease; is a cranial nerve disease
Child terms with annotated genes: bilateral optic nerve hypoplasia (1); anterior ischemic optic neuropathy (4); optic neuritis (25); low tension glaucoma (7); optic atrophy (56)
Evidence codes: IEA electronic annotation

Associated genes (44):
- aco-2 (putative aconitate hydratase, mitochondrial): implicated via orthology, IEA based on ACO1 (Sce)
- W07B8.4 (Peptidase C1A papain C-terminal domain-containing protein): marker via orthology, IEA based on Ctsb (Rno)
- age-1 (Phosphatidylinositol 3-kinase age-1): implicated via orthology, IEA based on PIK3CD (Hsa)
- vab-3 (Paired box protein 6 homolog): marker via orthology, IEA based on Pax6 (Rno)
- cpr-1 (Gut-specific cysteine proteinase): marker via orthology, IEA based on Ctsb (Rno)
- cpr-4 (Cathepsin B-like cysteine proteinase 4): marker via orthology, IEA based on Ctsb (Rno)
- C55B7.3 (Protein-tyrosine phosphatase): marker via orthology, IEA based on Ptpn5 (Rno)
- K07F5.8 (Protein-tyrosine phosphatase): marker via orthology, IEA based on Ptpn5 (Rno)
- F32H5.1 (Peptidase C1A papain C-terminal domain-containing protein): marker via orthology, IEA based on Ctsb (Rno)
- smgl-1 (Neuroblastoma-amplified sequence): implicated via orthology, IEA based on NBAS (Hsa)
- ZK484.7 (Protein-tyrosine phosphatase): marker via orthology, IEA based on Ptpn5 (Rno)
- F47B3.7 (Protein-tyrosine phosphatase): marker via orthology, IEA based on Ptpn5 (Rno)
- rho-1 (Ras-like GTP-binding protein rhoA): marker via orthology, IEA based on Rhoa (Rno)
- cbp-1 (Protein cbp-1): marker via orthology, IEA based on Ep300 (Rno) | implicated via orthology, IEA based on EP300 (Hsa)
- cpr-2 (Peptidase C1A papain C-terminal domain-containing protein): marker via orthology, IEA based on Ctsb (Rno)
- F10G8.1 (Protein-tyrosine phosphatase): marker via orthology, IEA based on Ptpn5 (Rno)
- skp-1 (mammalian SKIP (Ski interacting protein) homolog): marker via orthology, IEA based on Snw1 (Rno)
- aqp-8 (Aquaporin-9): marker via orthology, IEA based on Aqp9 (Rno)
- myrf-2 (Myelin regulatory factor homolog 2, N-terminal): marker via orthology, IEA based on Myrf (Rno)
- C17H12.3 (Protein-tyrosine phosphatase): marker via orthology, IEA based on Ptpn5 (Rno)
- myrf-1 (Myelin regulatory factor homolog 1, N-terminal): marker via orthology, IEA based on Myrf (Rno)
- aqp-3 (Aquaporin-3): marker via orthology, IEA based on Aqp9 (Rno)
- C36B7.2 (Protein kinase domain-containing protein): marker via orthology, IEA based on Cdk2 (Rno)
- let-756 (Protein let-756): implicated via orthology, IEA based on FGF2 (Hsa)
- aqp-7 (Aquaporin-9): marker via orthology, IEA based on Aqp9 (Rno)
- irk-3 (IRK_C domain-containing protein;Inward rectifier potassium channel C-terminal domain-containing protein): marker via orthology, IEA based on Kcnj10 (Rno)
- ced-9 (Apoptosis regulator ced-9): marker via orthology, IEA based on Bcl2 (Rno)
- F53E2.2 (Actin-depolymerizing factor 1): implicated via orthology, IEA based on Cfl1 (Rno)
- Y48G9A.9 (Protein-tyrosine phosphatase): marker via orthology, IEA based on Ptpn5 (Rno)
- jun-1 (BZIP domain-containing protein;Transcription factor jun-1): marker via orthology, IEA based on Jun (Rno)
- pvf-1 (Platelet-derived growth factor (PDGF) family profile domain-containing protein): marker via orthology, IEA based on Pdgfb (Rno)
- cpr-8 (Peptidase C1A papain C-terminal domain-containing protein): marker via orthology, IEA based on Ctsb (Rno)
- cpr-9 (Peptidase C1A papain C-terminal domain-containing protein): marker via orthology, IEA based on Ctsb (Rno)
- aqp-1 (Aquaporin): marker via orthology, IEA based on Aqp9 (Rno)
- aqp-2 (Aquaporin-9): marker via orthology, IEA based on Aqp9 (Rno)
- C33H5.16 (Protein-tyrosine phosphatase): marker via orthology, IEA based on Ptpn5 (Rno)
- F59F5.3 (Protein kinase domain-containing protein): marker via orthology, IEA based on Csf1r (Rno)
- unc-40 (Netrin receptor unc-40): marker via orthology, IEA based on Neo1 (Rno)
- cpr-3 (Cathepsin B-like cysteine proteinase 3): marker via orthology, IEA based on Ctsb (Rno)
- daf-2 (Insulin-like receptor subunit beta;Protein kinase domain-containing protein;receptor protein-tyrosine kinase): implicated via orthology, IEA based on Igf1r (Rno)
- cpr-6 (Cathepsin B-like cysteine proteinase 6): marker via orthology, IEA based on Ctsb (Rno)
- cey-1 (CSD domain-containing protein): marker via orthology, IEA based on Ybx3 (Rno)
- atf-2 (Transcription factor atf-2): marker via orthology, IEA based on Atf2 (Rno)
- cpr-5 (Cathepsin B-like cysteine proteinase 5): marker via orthology, IEA based on Ctsb (Rno)

Further genes annotated to more specific terms (88):
acn-1, bec-1, blos-9, C45B11.6, C53A5.16, cav-1, cav-2, chil-11, chil-13, chil-15, chil-17, chil-18, chil-2, chil-23, chil-24, chil-8, chpf-1, chpf-2, cht-1, cisd-1, cof-2, cog-1, coq-4, ctl-1, ctl-2,
ctl-3, ddp-1, dhs-22, drp-1, dyf-11, dyf-2, eat-3, F22G12.4, F35A5.1, fdx-2, glt-4, gst-10, gst-23, H43I07.1, hif-1, hsp-60, K03B8.6, klc-2, lev-9, lin-2, mcat-1, mec-12, mecr-1, mecr-2, mks-5,
mthf-1, mtss-1, nphp-1, nphp-4, pat-3, pbo-1, prkl-1, prps-1, rab-18, rad-8, rbg-1, rbg-2, rom-5, rpl-24, sdha-1, sdha-2, sec-31, snb-1, snb-2, sod-1, sod-2, sod-3, sod-5, spg-7, tbc-20,
tbce-1, tin-13, tmem-218, unc-104, unc-55, ver-1, ver-3, ver-4, vps-22, W01A11.1, W04G3.5, Y62E10A.6, ymel-1
